Disease: chronic kidney disease
Species: Rattus norvegicus
Database: Rat Genome Database disease ontology annotations
Description: A kidney failure that is characterized by the gradual loss of kidney function, present for a minimum of 3 months. CKD is classified based on cause, glomerular filtration rate (GFR) category (G2-G5), and albuminuria category (A1-A3).
Identifier: DOID:784
Synonyms: chronic kidney diseases; chronic kidney insufficiencies; chronic kidney insufficiency; chronic renal disease; chronic renal diseases; chronic renal failure
Parent terms: is a kidney failure
Child terms with annotated genes: end stage renal disease (189)
Evidence codes: IDA direct assay; IEP expression pattern; IMP mutant phenotype; ISO sequence orthology; ISS sequence or structural similarity

Genes annotated directly (136):
- Actn4 (actinin alpha 4): ISO from ClinVar PMID:25741868
- Ager (advanced glycosylation end product-specific receptor): ISO PMID:21432860; ISO PMID:21822023 | disease progression, ISO PMID:23593165 | severity, ISO PMID:20185929 | susceptibility, ISO PMID:20353610
- Agtr1a (angiotensin II receptor, type 1a): IMP PMID:12089373 | disease progression, ISO PMID:12832734
- Agtr2 (angiotensin II receptor, type 2): IMP PMID:12089373
- Ahr (aryl hydrocarbon receptor): ISO PMID:31746392
- Akap12 (A-kinase anchoring protein 12): susceptibility, ISO PMID:19724895
- Alg8 (ALG8, alpha-1,3-glucosyltransferase): ISO from ClinVar PMID:25741868
- Anln (anillin, actin binding protein): ISO from ClinVar PMID:25741868
- Aoc3 (amine oxidase, copper containing 3): ISO from CTD PMID:23154672
- Apoa1 (apolipoprotein A1): ISO from ClinVar PMID:25741868
- Apoa4 (apolipoprotein A4): disease progression, ISO PMID:21569504
- Apoc3 (apolipoprotein C3): ISO PMID:21297177; ISO PMID:21829457
- Azgp1 (alpha-2-glycoprotein 1, zinc-binding): IEP PMID:23423258; ISO PMID:23423258
- B2m (beta-2 microglobulin): ISO from CTD PMID:37921072
- Bbs2 (Bardet-Biedl syndrome 2): ISO from ClinVar PMID:11285252
- Bicc1 (BicC family RNA binding protein 1): ISO from ClinVar PMID:25741868
- Camk2d (calcium/calmodulin-dependent protein kinase II delta): ISO from ClinVar PMID:25741868
- Cbr1 (carbonyl reductase 1): IEP PMID:25332430
- Cenpf (centromere protein F): ISO from ClinVar PMID:25741868
- Cfhr1 (complement factor H-related 1): ISO from ClinVar PMID:25741868
- Cfi (complement factor I): ISO from ClinVar PMID:24036952
- Clu (clusterin): IEP PMID:24325231
- Col4a1 (collagen type IV alpha 1 chain): ISO from ClinVar PMID:25741868
- Col4a3 (collagen type IV alpha 3 chain): ISO from ClinVar PMID:25741868
- Col4a4 (collagen type IV alpha 4 chain): ISO from ClinVar PMID:21196518
- Col4a5 (collagen type IV alpha 5 chain): ISO from ClinVar PMID:11223851
- Col6a3 (collagen type VI alpha 3 chain): ISO PMID:30226566
- Cpb2 (carboxypeptidase B2): ISO PMID:19056482
- Cst3 (cystatin C): ISO from CTD PMID:32450046
- Cubn (cubilin): ISO from ClinVar PMID:15024727
- Cyp1b1 (cytochrome P450, family 1, subfamily b, polypeptide 1): ISO PMID:31746392
- Dgat1 (diacylglycerol O-acyltransferase 1): IEP PMID:23045433
- Dgat2 (diacylglycerol O-acyltransferase 2): IEP PMID:23045433
- Dgke (diacylglycerol kinase epsilon): ISO from ClinVar PMID:23274426
- Dnm1l (dynamin 1-like): treatment, IEP PMID:27801955
- Dstyk (dual serine/threonine and tyrosine protein kinase): ISO from ClinVar PMID:25741868
- Ehhadh (enoyl-CoA hydratase and 3-hydroxyacyl CoA dehydrogenase): ISO from ClinVar PMID:25741868
- Ercc6 (ERCC excision repair 6, chromatin remodeling factor): ISO from ClinVar PMID:25741868
- Ermp1 (endoplasmic reticulum metallopeptidase 1): ISS from MouseDO
- Etfb (electron transfer flavoprotein subunit beta): ISO from ClinVar PMID:24215330
- Fan1 (FANCD2 and FANCI associated nuclease 1): ISO from ClinVar PMID:25741868
- Fga (fibrinogen alpha chain): ISO from ClinVar PMID:25741868
- Fgf21 (fibroblast growth factor 21): ISO PMID:22494291
- Fgf23 (fibroblast growth factor 23): IEP PMID:20016468
- Fis1 (fission, mitochondrial 1): treatment, IEP PMID:27801955
- Fn1 (fibronectin 1): ISO from ClinVar PMID:25741868
- Frem1 (Fras1 related extracellular matrix 1): ISO from ClinVar PMID:25741868
- Ganab (glucosidase II alpha subunit): ISO from ClinVar PMID:25741868
- Gja1 (gap junction protein, alpha 1): ISO from CTD PMID:32045570
- Gp1ba (glycoprotein Ib platelet subunit alpha): exacerbates, ISO PMID:11314805
- Gpx1 (glutathione peroxidase 1): ISO PMID:31924810 | treatment, ISO PMID:15954914
- Grp (gastrin releasing peptide): IEP PMID:32192106
- Havcr1 (hepatitis A virus cellular receptor 1): IEP PMID:22269876
- Hmgcr (3-hydroxy-3-methylglutaryl-CoA reductase): IEP PMID:12841361
- Hnf1b (HNF1 homeobox B): ISO from ClinVar PMID:25741868
- Hoxa11 (homeobox A11): ISO from ClinVar PMID:35253374
- Hp (haptoglobin): IEP PMID:18569920
- Ifih1 (interferon induced with helicase C domain 1): ISO from ClinVar PMID:25741868
- Ikzf1 (IKAROS family zinc finger 1): ISO from ClinVar PMID:21548011
- Il19 (interleukin 19): ISO from CTD PMID:24714768
- Il1b (interleukin 1 beta): IDA PMID:22728154; ISO PMID:21975861; ISO PMID:22398717; 2 more
- Il1rn (interleukin 1 receptor antagonist): ISO PMID:23024164 | susceptibility, ISO PMID:22795294
- Inf2 (inverted formin 2): ISO from ClinVar PMID:25741868
- Insr (insulin receptor): IDA PMID:22942179
- Kl (Klotho): IEP PMID:11967236; ISO PMID:21115613 | disease progression, ISO PMID:21115613 | treatment, ISO PMID:11967236
- Klk1 (kallikrein 1): susceptibility, ISO PMID:15086490
- Kmt2a (lysine methyltransferase 2A): ISO from ClinVar PMID:22795537
- Lamb2 (laminin subunit beta 2): ISO from ClinVar PMID:25741868
- Lcn2 (lipocalin 2): ISO from CTD PMID:24714768 | disease progression, ISO PMID:20921623
- Lepr (leptin receptor): IMP PMID:27465994; IMP PMID:32390513
- Lepr<em2Mcwi>: IMP PMID:27465994; IMP PMID:32390513
- Lpin1 (lipin 1): ISO from ClinVar PMID:25741868
- Map3k7 (mitogen activated protein kinase kinase kinase 7): IEP PMID:32581266
- Mas1 (MAS1 proto-oncogene, G protein-coupled receptor): treatment, IEP PMID:24614509
- Mefv (MEFV innate immunity regulator, pyrin): ISO from ClinVar PMID:10090880
- Mfn1 (mitofusin 1): treatment, IEP PMID:27801955
- Mks1 (MKS transition zone complex subunit 1): ISO from ClinVar PMID:24886560
- Mt2 (metallothionein 2): ISO from CTD PMID:27122239
- Mthfr (methylenetetrahydrofolate reductase): susceptibility, ISO PMID:23595572
- Mybpc3 (myosin binding protein C3): ISO from ClinVar PMID:11499718
- Myo1e (myosin IE): ISO from ClinVar PMID:28492532
- Nek8 (NIMA-related kinase 8): ISO from ClinVar PMID:25741868
- Nfe2l2 (NFE2 like bZIP transcription factor 2): treatment, IEP PMID:23174956
- Ngf (nerve growth factor): ISO from CTD PMID:24244623
- Nos3 (nitric oxide synthase 3): susceptibility, IEP PMID:29018182 | treatment, IEP PMID:29247650
- Nphp1 (nephrocystin 1): ISO from ClinVar PMID:16199547
- Nphs1 (NPHS1 adhesion molecule, nephrin): severity, ISO PMID:30133147 | treatment, ISO PMID:33298161
- Nppa (natriuretic peptide A): disease progression, ISO PMID:19052536
- Nppb (natriuretic peptide B): disease progression, ISO PMID:23725445
- Nqo1 (NAD(P)H quinone dehydrogenase 1): treatment, IDA PMID:22227174
- Nr4a1 (nuclear receptor subfamily 4, group A, member 1): disease progression, IMP PMID:24722447
- Nr4a1m1Mcwi: disease progression, IMP PMID:24722447
- Ofd1 (Ofd1 centriole and centriolar satellite protein): ISO from ClinVar PMID:16783569
- Opa1 (OPA1, mitochondrial dynamin like GTPase): treatment, IEP PMID:27801955
- Pax2 (paired box 2): treatment, ISO PMID:33298161
- Pcsk2 (proprotein convertase subtilisin/kexin type 2): IDA PMID:18039782
- Pkd1 (polycystin 1, transient receptor potential channel interacting): ISO from ClinVar PMID:17574468
- Pkhd1 (PKHD1 ciliary IPT domain containing fibrocystin/polyductin): ISO from ClinVar PMID:19940839
- Postn (periostin): ISO PMID:22167593; ISO PMID:22403621
- Ppargc1a (PPARG coactivator 1 alpha): ISO PMID:22648295
- Prkcsh (PRKCSH beta subunit of glucosidase II): ISO from ClinVar PMID:25741868
- Ptger2 (prostaglandin E receptor 2): treatment, IDA PMID:16871242
- Ptger4 (prostaglandin E receptor 4): treatment, IDA PMID:16871242
- Pth (parathyroid hormone): IDA PMID:22517117; IEP PMID:21826734 | severity, ISO PMID:23528898 | treatment, ISO PMID:23345625; ISO PMID:23467111
- Rbp4 (retinol binding protein 4): onset, ISO PMID:21817822
- Ren (renin): ISO from ClinVar PMID:25741868
- Retn (resistin): ISO from CTD PMID:22421264
- Rnls (renalase, FAD-dependent amine oxidase): IEP PMID:18299506
- Rtn3 (reticulon 3): ISS from MouseDO
- Sall1 (spalt-like transcription factor 1): treatment, ISO PMID:33298161
- Serpina3n (serpin family A member 3N): ISO from CTD PMID:35635602
- Shh (sonic hedgehog signaling molecule): IEP PMID:24744439; ISO PMID:24744439
- Six2 (SIX homeobox 2): treatment, ISO PMID:33298161
- Slc19a1 (solute carrier family 19 member 1): IEP PMID:21149507
- Slc19a2 (solute carrier family 19 member 2): IEP PMID:21149507
- Slc19a3 (solute carrier family 19 member 3): IEP PMID:21149507
- Slc34a1 (solute carrier family 34 member 1): IEP PMID:21826734; ISO PMID:20383146
- Slc34a3 (solute carrier family 34 member 3): ISO from ClinVar PMID:24176905
- Slc46a1 (solute carrier family 46 member 1): IEP PMID:21149507
- Slc9a3 (solute carrier family 9 member A3): treatment, IMP PMID:24622516
- Synpo (synaptopodin): treatment, ISO PMID:33298161
- Tert (telomerase reverse transcriptase): treatment, IDA PMID:23013219
- Tfcp2l1 (transcription factor CP2-like 1): ISO from ClinVar PMID:33097957
- Tlr9 (toll-like receptor 9): susceptibility, ISS PMID:21908957
- Tmem67 (transmembrane protein 67): ISO from ClinVar PMID:20232449
- Togaram1 (TOG array regulator of axonemal microtubules 1): ISO from ClinVar PMID:32453716
- Ttc21b (tetratricopeptide repeat domain 21B): ISO from ClinVar PMID:21258341
- Umod (uromodulin): ISO from ClinVar PMID:12414825
- Ush2a (usherin): ISO from ClinVar PMID:23804846
- Usp9x (ubiquitin specific peptidase 9, X-linked): ISO from ClinVar PMID:25741868
- Vcam1 (vascular cell adhesion molecule 1): IEP PMID:20820841; ISO PMID:21111939
- Vwf (von Willebrand factor): ISO PMID:19110358
- Wdr19 (WD repeat domain 19): ISO from ClinVar PMID:23683095
- Wdr73 (WD repeat domain 73): ISO from ClinVar PMID:25741868
- Wt1 (WT1 transcription factor): ISO from ClinVar PMID:17061122 | treatment, ISO PMID:33298161
- Xdh (xanthine dehydrogenase): ISO PMID:18712049 | treatment, IDA PMID:22622455

Genes annotated directly: ISO from ClinVar (6):
- Cd46 (CD46 molecule)
- Clcn5 (Cl-/H+ antiporter 5)
- Eif2s3 (eukaryotic translation initiation factor 2 subunit gamma)
- Foxd2 (forkhead box D2)
- Pcnt (pericentrin)
- Slc13a5 (solute carrier family 13 member 5)

Shown not to apply (1):
- Myh9 (myosin, heavy chain 9)

Further genes annotated to more specific terms (153):
Abca1, Abcb1a, Abcb1b, Abcc2, Abcc3, Abcg1, Acat1, Ace, Adipoq, Adipor1, Adipor2, Adrb2, Agt, Alb, Apoc2, Apoe, Arg2, Bcl2, Bdkrb1, Becn1, Bglap, Bnip3, C6, Casr, Cat,
Ccl2, Ccl3, Ccl5, Ccr1, Ccr5, Cd2ap, Cd40, Cd40lg, Cd68, Cfb, Chga, Col1a1, Col3a1, Coq8b, Cpt1a, Crb2, Crp, Csf1, Ctla4, Ctns, Cxcr1, Cxcr2, Cyba, Cybb, Cyp1a1,
Cyp2b3, Cyp2c11, Cyp2c6, Cyp2c79, Cyp3a2, Ddc, Drd1, Drd2, Edn1, Enpp1, Ephx2, Epo, Epor, F2, F5, Fabp1, Fabp2, Fasn, Fcgr2b, Fgb, Gata3, Gatm, Gckr, Ghrl, Glis2,
Glo1, Gsr, Gstm1, Gstt1, Gtpbp4, Guca2b, Hamp, Hbegf, Hmox1, Icam1, Igf1, Il1a, Il20, Il6, Insig2, Invs, Iqcb1, Irs1, Itga8, Itgb3, Keap1, Lcat, Lep, Lipc, Lmx1b,
Lpl, Lrp2, Mbl2, Mlxipl, Mmp1, Mmp10, Mmp2, Mmp3, Mpo, Msc, Msr1, Mtor, Myh9, Nat2, Ncf1, Nfkb1, Nherf1, Nos1, Nox4, Nppc, Nr3c1, Ocrl, Olr1, Pgf, Pla2g7,
Plau, Plaur, Poc1a, Ppara, Pparg, Ptgs1, Ptgs2, Rela, Scaf1, Scap, Scarb1, Serpine1, Slc22a2, Slc9a5, Soat2, Srebf1, Srebf2, Tbx21, Tgfb1, Thbd, Tlr2, Tlr4, Tnf, Tnfrsf11b, Tnfrsf1a,
Tnfrsf1b, Ucp2, Zmiz1
